Organism: Homo sapiens
Source: Harmonizome dataset WikiPathways Pathways 2024
Set type: pathway
Association: protein-pathway associations from curated pathways
Measurement: association by literature curation

Genes (9):
- HSD17B10 (hydroxysteroid 17-beta dehydrogenase 10)
- ACAA2 (acetyl-CoA acyltransferase 2)
- ACADSB (acyl-CoA dehydrogenase short/branched chain)
- ACADL (acyl-CoA dehydrogenase long chain)
- EHHADH (enoyl-CoA hydratase and 3-hydroxyacyl CoA dehydrogenase)
- DECR1 (2,4-dienoyl-CoA reductase 1)
- ECI1 (enoyl-CoA delta isomerase 1)
- ECHS1 (enoyl-CoA hydratase, short chain 1)
- ACSL3 (acyl-CoA synthetase long chain family member 3)

Gene list: Mitochondrial beta oxidation
Link: https://www.wikipathways.org/pathways/WP5241.html
